cell fate specification
Sus scrofa, Gene Ontology annotations

The cellular developmental process involved in cell fate commitment in which the cell is designated to follow a developmental path, unless they receive extrinsic cues that direct an alternative fate.

Identifier: GO:0001708
Parent terms: is a cellular developmental process; part of cell fate commitment
Child terms with annotated genes: endodermal cell fate specification (2); mesodermal cell fate specification (2); glial cell fate specification (1); neuron fate specification (9); stem cell fate specification (2); endothelial cell fate specification (1)
Aspect: biological process
Evidence codes: IBA biological aspect of ancestor; IEA electronic annotation; ISS sequence or structural similarity

Genes annotated directly (1):
- SOX9 (SRY-box transcription factor 9): involved in, ISS

Genes annotated directly: involved in, IBA (18):
TBX4 TBX19 TBX21 DHH IHH TBX1 APC APC2 TBX18 TBX20 TBX15 TBX6 TBX10 TBR1 SHH TBX22 MGA TBX5

Complexes and other annotated entities (5):
- sRNA (ENSSSCG00070000822.1): involved in, IEA
- sRNA (ENSSSCG00070000828.1): involved in, IEA
- sRNA (ENSSSCG00070000812.1): involved in, IEA
- lncRNA (ENSSSCG00035033174.1): involved in, IEA
- sRNA (ENSSSCG00070000818.1): involved in, IEA

Further genes annotated to more specific terms (15):
ASCL1, DLL1, EOMES, GSC, HOXA11, ISL1, ISL2, MNX1, OLIG2, POU3F2, POU4F1, PRDM12, SIX2, SMAD4, SOX17
